Organism: Homo sapiens
Source: Enrichr library DisGeNET
Set type: genes associated with a disease
Resource: https://www.disgenet.org

Genes (232):
SGSM3, LAPTM4B, SCAMP1, GCNT2, NOS2, ERBB2, CALM3, FKTN, IL32, AXIN2, LASP1, SEMA3B, ISYNA1, DKK3, SNORA74B, ST8SIA4, MIR372, MSMB, BIRC3, CXCL12, DKK2, RASSF1, NLK, CASP8, GNL3,
TLR2, KRR1, UCHL1, SHBG, MTHFR, DCC, FEN1, MIR34A, IL23A, MDM4, BEST1, ROBO1, TMPRSS4, CDC25A, AXL, F9, FHIT, FGF3, CAMKMT, SPOCK1, MUC1, GALNT3, ROS1, MIR27A, GABPA,
PHB1, CYP7A1, CCK, FOXL1, TPTE2, NT5E, CCN2, PSCA, TLR4, VLDLR, UQCRFS1, GSTM1, BMI1, NFE2L2, BBC3, LINC01194, MMP2, TMPRSS13, ACE2, MEG3, CDO1, FOXM1, MSH2, DEPP1, TUG1,
MMP9, PTGS2, LINC-ROR, CYP1B1, EPHB2, MMP19, CYP17A1, CCAT1, VEGFA, APOB, TPT1, MIF, PIK3CD, TGFBR2, STOML2, TNF, MIR182, MIR29C, ALDH1A1, MSH3, ABCC1, PROM1, REG1A, MIR20A, ERCC2,
SOD3, SGCB, CPEB4, CALM2, SFRP4, CYP1A1, NDRG2, TIMP1, MIR495, CD44, VEGFC, PHLPP1, YAP1, APRT, ABCB1, TPTE2P1, ESR2, PLCE1, KRAS, HDAC1, CTNNB1, ITGB1, PIK3CA, S100A8, MIR300,
MACC1, CARTPT, CCR7, CDKN2D, MGMT, HOXA-AS2, FASLG, EPCAM, APC, MYC, LMLN, CR1, PMS2, SKP2, WIF1, PPIG, ABCG8, EIF3D, NRAS, FAS, XPC, PGR, VIM, GPC3, PIK3CB,
ADRA2A, SMAD7, TGFB1, XRCC1, CIZ1, BIRC5, MLH1, EGFR, POU5F1, TIMP2, MAPK8, TBC1D9, PRKCE, ZMYND10, UCA1, EZH2, TFPI2, AKT2, CDKN2A, CDX2, BRD4, MAPK3, ESR1, BCL2, ARHGAP24,
MIR145, SERPINA5, SHH, BDNF, TP73, TPD52, MST1, CXCR4, KEAP1, HOTAIR, TRO, GLI1, ADRB3, HDAC9, DLC1, TP53, CALM1, SMAD4, PDK1, CDK2, CLIC1, LPP, HMGA2, MIR570, OGG1,
MAPK1, SYTL2, CCL28, WWOX, MBD2, PPP1R10, NPTN-IT1, VEGFD, RIPK1, MUC2, NMRAL2P, ERBB3, UBE2N, TXNDC12, FADD, RNASEL, BAG1, HLA-A, KRIT1, GOT1, NAT2, AKT1, HIF1A, PIK3CG, ALCAM,
RALBP1, SNAI1, HGF, BCL6, HSPD1, ZFX, GOPC

Gene list: Gallbladder Carcinoma
